DM3 PLEURA
Homo sapiens, Enrichr library Cancer Cell Line Encyclopedia

Set type: genes highly expressed in a cancer cell line relative to other lines
Resource: https://portals.broadinstitute.org/ccle/home

Genes (162):
SGIP1, KRTAP4-12, WNK4, CALHM5, ITGB1BP2, LRP1, KRTAP1-5, LAMA2, FGF1, MAP1A, SLC12A4, MYPN, DACT3, FOXL1, EPG5, SMTN, LOC100132987, SPON2, LMOD1, CD248, DSEL, DNAJB4, SLC8A1, CASS4, PPP2R5B,
ADAMTS2, ADAMTSL1, COX7A1, SGCD, CXCL12, ADGRL4, TNS1, JCAD, PREPL, SEMA7A, PDCD1LG2, SGCA, ATOSB, NTF3, ATP2B4, NEXN-AS1, KRTAP2-2, IRAG1, CCBE1, SH2D5, PAMR1, ADRA1D, WNT16, LOC404266, CLIP3,
SLC39A13, OSR1, KRTAP1-1, KRT34, HOXB5, PIP5K1C, LOC152742, SYNPO2, LRRC15, INMT, HAS2, FLNC, TMEM35A, PSG5, UACA, DCTN1, PLAC9, GMNC, ITGA7, LCE2B, APOBEC3F, MAPK3, AK5, ANKRD34A, FMN1,
AQP1, ADA2, PSG1, FOXF1, LOC255480, KCNK2, ACTG2, F2RL2, PTGER2, MFGE8, ADAMTSL4, ARHGAP22, FNDC9, PLXNA3, CLEC3B, GDF5, TBX4, FGF7, HSPB6, PDE5A, HSPB2, NIPAL3, LCOR, TNFSF4, STOML1,
SFRP1, ADAMTS5, GAS6, KRT33B, LOC100507632, PGM5-AS1, TMEM204, NAALADL1, MXRA8, ENPP1, ANKRD35, DMPK, CDK15, MBNL1-AS1, AOX1, SCN9A, LOC100130938, FABP4, CSDC2, CORO2B, HSPB3, TRPV2, RGN, CTF1, THY1,
CAMK1G, LOC100134259, DOK5, MRGPRF, NPR2, GREM2, KCTD10, LOC100506731, TCF21, KCNU1, TBX5, HSPB7, GANC, PRELP, RGMB, CPED1, PGM5, LOC730755, WNT5B, F10, KRTAP4-9, FGF5, DCN, SAMD14, MAP4,
NFASC, GALNT15, CHRM2, MMP19, KIRREL3, PLA2G5, LTBP2, SYNPO2L, SLC4A4, NLRP10, SSTR1, ZNF469
